Disease: nephrotic syndrome type 11
Species: Drosophila melanogaster
Database: Alliance of Genome Resources disease annotations
Description: A familial nephrotic syndrome characterized by onset in the first decade of life of steroid resistant progressive renal disease that has material basis in homozygous or compound heterozygous mutation in the NUP107 gene on chromosome 12q15.
Identifier: DOID:0080385
Synonyms: NPHS11
Parent terms: is a autosomal recessive disease; is a familial nephrotic syndrome
Evidence codes: IEA electronic annotation

Associated genes (1):
- Nup107 (Nucleoporin 107kD): implicated via orthology, IEA based on NUP107 (Hsa)
